Organism: Canis lupus familiaris
Source: Gene Ontology annotations
Aspect: molecular function
Evidence codes: IBA biological aspect of ancestor; IEA electronic annotation

Genes annotated directly (1):
- PGM2 (phosphoglucomutase 2): enables, IEA; IBA

GO term: phosphopentomutase activity
Catalysis of the reaction: D-ribose 1-phosphate = D-ribose 5-phosphate. Also converts 2-deoxy-alpha-D-ribose 1-phosphate into 2-deoxy-D-ribose 5-phosphate.
Identifier: GO:0008973
Parent terms: is a intramolecular phosphotransferase activity
